Compound: dosulepin
Species: Homo sapiens
Database: Probes & Drugs

Targets (27):
- CHRM3 (cholinergic receptor muscarinic 3): antagonist; biochemical pActivity 6.38
- SLC6A3 (solute carrier family 6 member 3): biochemical pActivity 4.7
- ADRA1B (adrenoceptor alpha 1B): antagonist
- DRD2 (dopamine receptor D2): biochemical pActivity 4.85
- CHRM4 (cholinergic receptor muscarinic 4): antagonist
- ADRA2C (adrenoceptor alpha 2C): biochemical pActivity 5.01
- HTR2B (5-hydroxytryptamine receptor 2B): cellular pActivity 5.44
- CHRM1 (cholinergic receptor muscarinic 1): antagonist; biochemical pActivity 6.17
- MC3R (melanocortin 3 receptor): biochemical pActivity 4.6
- ADRA2A (adrenoceptor alpha 2A): cellular pActivity 4.54
- CHRM5 (cholinergic receptor muscarinic 5): antagonist
- DRD3 (dopamine receptor D3): biochemical pActivity 5.52
- ADRA1D (adrenoceptor alpha 1D): antagonist
- KCNH2 (potassium voltage-gated channel subfamily H member 2): biochemical pActivity 5.82
- ADRA1A (adrenoceptor alpha 1A): biochemical pActivity 5.5; cellular pActivity 6.06
- HTR2A (5-hydroxytryptamine receptor 2A): antagonist; cellular pActivity 5.32
- CHRM2 (cholinergic receptor muscarinic 2): antagonist; cellular pActivity 5.85
- HTR2C (5-hydroxytryptamine receptor 2C): biochemical pActivity 5.8
- ADRA2B (adrenoceptor alpha 2B): biochemical pActivity 5.89
- SLC6A2 (solute carrier family 6 member 2): inhibitor; biochemical pActivity 6.1; drug target
- HRH1 (histamine receptor H1): antagonist; biochemical pActivity 7.72
- CYP2D6 (cytochrome P450 family 2 subfamily D member 6 (gene/pseudogene)): biochemical pActivity 5.1
- HTR1A (5-hydroxytryptamine receptor 1A): antagonist
- HRH3 (histamine receptor H3): biochemical pActivity 4.54
- OPRK1 (opioid receptor kappa 1): biochemical pActivity 5.57
- CACNA1C (calcium voltage-gated channel subunit alpha1 C): biochemical pActivity 4.62
- SLC6A4 (solute carrier family 6 member 4): inhibitor; biochemical pActivity 8.0
